# nuclear import signal receptor activity (GO:0061608)

Organism: Homo sapiens
Source: miEAA, GO Annotations indirect mature

microRNAs (677):
hsa-miR-4699-5p, hsa-miR-33b-5p, hsa-miR-5588-3p, hsa-miR-3192-5p, hsa-miR-423-3p, hsa-miR-548az-3p, hsa-miR-8083, hsa-miR-487a-3p, hsa-miR-548ai, hsa-miR-583, hsa-miR-605-3p, hsa-miR-664a-5p, hsa-miR-548ar-5p, hsa-miR-548bb-5p, hsa-miR-376a-3p, hsa-let-7f-5p, hsa-miR-6751-3p, hsa-miR-6838-5p, hsa-miR-409-3p, hsa-miR-4316, hsa-miR-20a-5p, hsa-miR-19a-3p, hsa-miR-548az-5p, hsa-miR-4716-3p, hsa-miR-2681-5p,
hsa-miR-6815-3p, hsa-miR-548h-5p, hsa-miR-30d-3p, hsa-miR-4778-3p, hsa-miR-142-3p, hsa-miR-6783-3p, hsa-miR-548f-3p, hsa-miR-6868-3p, hsa-miR-7-1-3p, hsa-miR-27b-5p, hsa-miR-6895-3p, hsa-miR-1293, hsa-miR-526b-3p, hsa-miR-876-3p, hsa-miR-6858-5p, hsa-miR-4319, hsa-miR-625-5p, hsa-miR-548i, hsa-miR-8052, hsa-miR-532-3p, hsa-miR-329-3p, hsa-miR-374c-5p, hsa-miR-147a, hsa-miR-133a-3p, hsa-miR-3123,
hsa-miR-1281, hsa-miR-4804-5p, hsa-miR-548as-5p, hsa-miR-3126-5p, hsa-miR-297, hsa-miR-5571-5p, hsa-miR-519b-5p, hsa-miR-202-3p, hsa-miR-4793-3p, hsa-miR-548a-3p, hsa-miR-7157-5p, hsa-miR-3150b-3p, hsa-miR-6783-5p, hsa-miR-324-5p, hsa-miR-93-5p, hsa-miR-181d-5p, hsa-miR-6889-5p, hsa-miR-195-3p, hsa-miR-133b, hsa-miR-2467-3p, hsa-miR-3194-3p, hsa-miR-548j-5p, hsa-miR-5687, hsa-miR-548f-5p, hsa-miR-181c-5p,
hsa-miR-6081, hsa-miR-6747-3p, hsa-miR-3978, hsa-miR-7851-3p, hsa-miR-181a-5p, hsa-miR-4524a-5p, hsa-miR-106b-5p, hsa-miR-6727-3p, hsa-miR-548c-3p, hsa-miR-567, hsa-miR-24-3p, hsa-miR-3606-3p, hsa-miR-599, hsa-miR-6832-5p, hsa-miR-6733-3p, hsa-miR-548aj-5p, hsa-miR-487b-5p, hsa-miR-383-3p, hsa-miR-5590-5p, hsa-miR-490-3p, hsa-miR-103a-3p, hsa-miR-323a-5p, hsa-miR-365b-3p, hsa-miR-548t-5p, hsa-miR-6888-3p,
hsa-miR-25-5p, hsa-miR-4799-3p, hsa-miR-6883-3p, hsa-miR-128-3p, hsa-miR-1827, hsa-miR-4794, hsa-miR-1277-5p, hsa-miR-1245b-3p, hsa-miR-6715a-3p, hsa-miR-6742-3p, hsa-miR-181b-5p, hsa-miR-152-3p, hsa-miR-216a-3p, hsa-miR-196a-3p, hsa-miR-194-5p, hsa-miR-30a-5p, hsa-miR-151a-3p, hsa-miR-4527, hsa-miR-658, hsa-miR-4700-3p, hsa-miR-20a-3p, hsa-miR-208a-5p, hsa-miR-4484, hsa-miR-580-3p, hsa-miR-4786-5p,
hsa-miR-939-3p, hsa-miR-125b-5p, hsa-miR-6787-3p, hsa-miR-7151-3p, hsa-miR-6873-5p, hsa-miR-192-5p, hsa-miR-4649-3p, hsa-miR-339-5p, hsa-miR-3654, hsa-miR-6850-3p, hsa-miR-4302, hsa-miR-6797-3p, hsa-miR-150-5p, hsa-miR-2116-5p, hsa-miR-4662b, hsa-miR-548am-5p, hsa-miR-345-3p, hsa-miR-548o-5p, hsa-miR-362-3p, hsa-miR-3128, hsa-miR-661, hsa-miR-1236-3p, hsa-miR-760, hsa-miR-15b-5p, hsa-miR-1248,
hsa-miR-6798-5p, hsa-miR-135b-5p, hsa-miR-6849-5p, hsa-miR-582-5p, hsa-miR-6750-3p, hsa-miR-4279, hsa-miR-4292, hsa-miR-3689c, hsa-miR-218-5p, hsa-miR-6771-3p, hsa-miR-6779-5p, hsa-miR-526a-5p, hsa-miR-4448, hsa-miR-7113-3p, hsa-miR-4262, hsa-miR-4455, hsa-miR-3065-3p, hsa-miR-4432, hsa-miR-942-5p, hsa-miR-5001-3p, hsa-miR-3926, hsa-miR-4732-3p, hsa-miR-6501-3p, hsa-miR-224-3p, hsa-miR-6794-5p,
hsa-miR-513a-3p, hsa-miR-7703, hsa-miR-139-5p, hsa-miR-3185, hsa-miR-4779, hsa-miR-1468-3p, hsa-miR-4728-5p, hsa-miR-3925-5p, hsa-miR-197-5p, hsa-miR-135a-5p, hsa-miR-485-5p, hsa-miR-6739-3p, hsa-miR-32-5p, hsa-miR-552-5p, hsa-miR-100-5p, hsa-miR-208b-5p, hsa-miR-7856-5p, hsa-miR-6849-3p, hsa-miR-3675-3p, hsa-miR-155-5p, hsa-miR-4698, hsa-miR-198, hsa-miR-539-3p, hsa-miR-612, hsa-miR-524-3p,
hsa-miR-196a-5p, hsa-miR-25-3p, hsa-miR-141-3p, hsa-miR-5006-5p, hsa-miR-27b-3p, hsa-miR-744-5p, hsa-miR-2114-5p, hsa-miR-3941, hsa-miR-4502, hsa-miR-424-5p, hsa-miR-4677-5p, hsa-let-7b-5p, hsa-miR-483-5p, hsa-miR-5004-5p, hsa-miR-4531, hsa-miR-7977, hsa-miR-3175, hsa-miR-3681-3p, hsa-miR-655-3p, hsa-miR-542-5p, hsa-miR-149-5p, hsa-miR-619-5p, hsa-miR-4328, hsa-miR-320a-3p, hsa-miR-6762-3p,
hsa-miR-548d-5p, hsa-miR-5580-5p, hsa-miR-3139, hsa-miR-4659a-5p, hsa-miR-5588-5p, hsa-miR-4678, hsa-miR-3662, hsa-miR-548aq-5p, hsa-miR-22-5p, hsa-miR-3646, hsa-miR-4458, hsa-miR-4768-3p, hsa-miR-378j, hsa-miR-221-3p, hsa-miR-4725-3p, hsa-miR-92b-3p, hsa-miR-186-5p, hsa-miR-376a-2-5p, hsa-miR-30b-5p, hsa-miR-338-5p, hsa-miR-505-3p, hsa-miR-766-3p, hsa-miR-3616-3p, hsa-miR-411-5p, hsa-miR-302d-3p,
hsa-miR-186-3p, hsa-miR-4747-5p, hsa-miR-523-5p, hsa-miR-6861-5p, hsa-miR-8485, hsa-miR-874-5p, hsa-miR-4303, hsa-miR-4782-5p, hsa-miR-485-3p, hsa-miR-187-5p, hsa-miR-1252-3p, hsa-miR-6753-3p, hsa-miR-3918, hsa-miR-30e-5p, hsa-miR-548n, hsa-miR-877-3p, hsa-miR-1304-3p, hsa-miR-6722-3p, hsa-miR-373-3p, hsa-miR-6875-5p, hsa-miR-6799-5p, hsa-miR-8067, hsa-miR-375-3p, hsa-let-7g-3p, hsa-miR-4469,
hsa-miR-342-3p, hsa-miR-23b-3p, hsa-miR-487a-5p, hsa-miR-4797-3p, hsa-miR-125a-5p, hsa-miR-7107-3p, hsa-miR-193b-3p, hsa-miR-212-3p, hsa-miR-548c-5p, hsa-miR-132-3p, hsa-miR-3927-5p, hsa-miR-711, hsa-miR-513c-3p, hsa-miR-519e-5p, hsa-let-7a-2-3p, hsa-miR-3120-5p, hsa-miR-4435, hsa-miR-648, hsa-miR-520a-3p, hsa-miR-302a-3p, hsa-miR-629-3p, hsa-miR-365a-3p, hsa-miR-548d-3p, hsa-miR-3191-5p, hsa-miR-4789-5p,
hsa-miR-5189-5p, hsa-miR-4286, hsa-miR-548z, hsa-miR-466, hsa-miR-520c-3p, hsa-miR-222-3p, hsa-miR-4485-5p, hsa-miR-3688-3p, hsa-miR-190a-3p, hsa-miR-3929, hsa-miR-23c, hsa-miR-4305, hsa-miR-519c-5p, hsa-miR-3922-3p, hsa-miR-4793-5p, hsa-miR-548bb-3p, hsa-miR-4689, hsa-miR-615-3p, hsa-miR-5581-3p, hsa-miR-6754-3p, hsa-miR-378a-3p, hsa-miR-30e-3p, hsa-miR-5585-5p, hsa-miR-508-5p, hsa-let-7c-5p,
hsa-miR-26b-5p, hsa-miR-511-3p, hsa-miR-6880-5p, hsa-miR-302c-3p, hsa-miR-6080, hsa-miR-140-3p, hsa-miR-548e-3p, hsa-miR-6499-3p, hsa-miR-641, hsa-miR-454-5p, hsa-miR-8087, hsa-miR-3689b-3p, hsa-miR-16-5p, hsa-miR-548ab, hsa-miR-15a-5p, hsa-miR-6083, hsa-miR-3074-5p, hsa-let-7d-5p, hsa-miR-34a-5p, hsa-miR-4301, hsa-miR-5088-5p, hsa-miR-3678-3p, hsa-miR-1292-3p, hsa-miR-5010-3p, hsa-miR-548h-3p,
hsa-miR-518f-5p, hsa-miR-4777-5p, hsa-miR-6504-3p, hsa-miR-4722-5p, hsa-miR-1909-3p, hsa-miR-6804-5p, hsa-miR-1279, hsa-miR-6512-3p, hsa-miR-607, hsa-miR-6807-5p, hsa-miR-548ar-3p, hsa-miR-548ad-5p, hsa-miR-5688, hsa-miR-6791-5p, hsa-miR-330-3p, hsa-miR-6826-5p, hsa-miR-302b-3p, hsa-miR-5697, hsa-miR-92a-3p, hsa-miR-1253, hsa-miR-3132, hsa-let-7i-5p, hsa-miR-1297, hsa-miR-200a-3p, hsa-miR-3159,
hsa-miR-5196-5p, hsa-miR-6503-5p, hsa-miR-1229-3p, hsa-miR-518d-5p, hsa-miR-6886-5p, hsa-miR-30a-3p, hsa-miR-197-3p, hsa-miR-516b-5p, hsa-miR-374b-5p, hsa-miR-548ao-5p, hsa-miR-210-3p, hsa-miR-6780b-5p, hsa-miR-4726-3p, hsa-miR-503-5p, hsa-miR-4677-3p, hsa-miR-6086, hsa-miR-28-5p, hsa-miR-518e-5p, hsa-miR-7160-5p, hsa-miR-4755-3p, hsa-miR-154-3p, hsa-miR-302e, hsa-miR-6076, hsa-miR-548ac, hsa-miR-20b-3p,
hsa-miR-1294, hsa-miR-4662a-5p, hsa-miR-1-3p, hsa-miR-149-3p, hsa-miR-522-3p, hsa-miR-497-5p, hsa-miR-7156-5p, hsa-miR-520d-5p, hsa-miR-6772-3p, hsa-miR-1249-5p, hsa-miR-548au-5p, hsa-miR-570-5p, hsa-miR-499a-5p, hsa-miR-5584-3p, hsa-miR-520c-5p, hsa-miR-6875-3p, hsa-miR-1303, hsa-miR-576-3p, hsa-miR-5706, hsa-miR-7702, hsa-miR-202-5p, hsa-miR-520g-3p, hsa-miR-8071, hsa-miR-4668-5p, hsa-miR-548ay-5p,
hsa-miR-6074, hsa-miR-519d-3p, hsa-miR-6872-3p, hsa-miR-3613-3p, hsa-miR-4760-3p, hsa-miR-548ae-5p, hsa-miR-6764-5p, hsa-miR-449b-3p, hsa-miR-412-3p, hsa-miR-665, hsa-miR-5692a, hsa-miR-520d-3p, hsa-miR-6728-3p, hsa-miR-30c-5p, hsa-miR-4662a-3p, hsa-miR-4477b, hsa-miR-3200-5p, hsa-miR-4478, hsa-miR-548b-5p, hsa-miR-30d-5p, hsa-miR-17-5p, hsa-miR-6860, hsa-miR-4516, hsa-miR-548v, hsa-miR-3924,
hsa-miR-522-5p, hsa-miR-6749-3p, hsa-miR-124-3p, hsa-miR-6883-5p, hsa-miR-6072, hsa-miR-548ba, hsa-miR-4710, hsa-miR-7-5p, hsa-miR-3664-3p, hsa-miR-6720-5p, hsa-miR-3153, hsa-miR-7106-5p, hsa-miR-184, hsa-miR-497-3p, hsa-miR-101-3p, hsa-miR-372-3p, hsa-miR-3689a-3p, hsa-miR-6516-5p, hsa-miR-646, hsa-miR-195-5p, hsa-miR-4310, hsa-miR-300, hsa-miR-6515-3p, hsa-miR-627-3p, hsa-miR-3671,
hsa-miR-27a-3p, hsa-miR-367-3p, hsa-miR-4252, hsa-miR-4500, hsa-miR-3934-3p, hsa-miR-4789-3p, hsa-miR-1343-3p, hsa-miR-337-3p, hsa-miR-4438, hsa-miR-6757-3p, hsa-miR-6736-3p, hsa-miR-4273, hsa-miR-548w, hsa-miR-4638-3p, hsa-miR-4537, hsa-miR-6893-5p, hsa-miR-4643, hsa-miR-455-3p, hsa-miR-4468, hsa-miR-548y, hsa-miR-548ap-5p, hsa-miR-3977, hsa-miR-3176, hsa-miR-4281, hsa-miR-331-5p,
hsa-let-7g-5p, hsa-miR-4496, hsa-miR-1976, hsa-miR-6856-3p, hsa-miR-676-5p, hsa-miR-4434, hsa-miR-7152-5p, hsa-miR-193b-5p, hsa-miR-662, hsa-miR-377-5p, hsa-miR-4690-5p, hsa-miR-6831-5p, hsa-miR-6868-5p, hsa-miR-603, hsa-miR-6808-5p, hsa-miR-6859-5p, hsa-miR-6777-3p, hsa-miR-148b-3p, hsa-miR-1306-5p, hsa-miR-6891-3p, hsa-miR-3617-5p, hsa-miR-484, hsa-miR-3927-3p, hsa-miR-1244, hsa-miR-143-5p,
hsa-miR-6739-5p, hsa-miR-6502-3p, hsa-miR-219a-1-3p, hsa-miR-1257, hsa-miR-1203, hsa-miR-409-5p, hsa-miR-5582-3p, hsa-miR-3127-5p, hsa-miR-6785-5p, hsa-miR-381-3p, hsa-miR-1285-3p, hsa-miR-6778-3p, hsa-miR-670-5p, hsa-miR-515-5p, hsa-miR-4775, hsa-miR-6777-5p, hsa-miR-6818-5p, hsa-miR-191-5p, hsa-miR-1915-3p, hsa-miR-6779-3p, hsa-miR-1273h-5p, hsa-miR-3173-3p, hsa-miR-3187-5p, hsa-miR-525-3p, hsa-miR-548ag,
hsa-miR-98-5p, hsa-miR-192-3p, hsa-miR-548ax, hsa-miR-559, hsa-miR-3124-3p, hsa-miR-3190-5p, hsa-miR-6870-3p, hsa-miR-331-3p, hsa-miR-5093, hsa-miR-6070, hsa-miR-4524b-5p, hsa-miR-3681-5p, hsa-miR-3685, hsa-miR-6780a-5p, hsa-miR-30b-3p, hsa-miR-363-3p, hsa-miR-708-5p, hsa-miR-6840-3p, hsa-miR-548a-5p, hsa-miR-19b-3p, hsa-miR-6871-5p, hsa-miR-4776-3p, hsa-miR-520h, hsa-miR-6884-5p, hsa-miR-520b-3p,
hsa-miR-4684-5p, hsa-miR-3165, hsa-miR-122b-5p, hsa-miR-148a-3p, hsa-miR-4659a-3p, hsa-miR-548x-5p, hsa-miR-4257, hsa-miR-4647, hsa-let-7e-5p, hsa-miR-548aw, hsa-miR-6891-5p, hsa-miR-767-3p, hsa-miR-23a-3p, hsa-miR-17-3p, hsa-miR-130a-5p, hsa-miR-1285-5p, hsa-miR-548ak, hsa-miR-4428, hsa-miR-640, hsa-miR-6801-5p, hsa-miR-6890-3p, hsa-miR-581, hsa-miR-4284, hsa-miR-326, hsa-miR-16-2-3p,
hsa-miR-6824-5p, hsa-miR-5196-3p, hsa-miR-6516-3p, hsa-miR-6845-3p, hsa-miR-940, hsa-miR-4271, hsa-miR-924, hsa-miR-6733-5p, hsa-miR-4659b-3p, hsa-miR-335-5p, hsa-miR-374a-3p, hsa-miR-6770-5p, hsa-miR-18a-5p, hsa-miR-7-2-3p, hsa-miR-3910, hsa-miR-1199-5p, hsa-miR-1229-5p, hsa-miR-6797-5p, hsa-miR-4276, hsa-miR-144-3p, hsa-miR-5011-5p, hsa-miR-374a-5p, hsa-miR-4720-5p, hsa-miR-3658, hsa-miR-802,
hsa-miR-6077, hsa-miR-519a-5p, hsa-miR-384, hsa-miR-642b-5p, hsa-miR-4426, hsa-miR-21-5p, hsa-miR-4318, hsa-miR-1296-5p, hsa-miR-6793-3p, hsa-miR-548g-5p, hsa-miR-1305, hsa-miR-6878-5p, hsa-miR-33a-5p, hsa-miR-9-5p, hsa-miR-4264, hsa-miR-4742-3p, hsa-miR-3125, hsa-miR-3916, hsa-miR-598-3p, hsa-miR-6508-5p, hsa-miR-302c-5p, hsa-miR-520e-3p, hsa-miR-6776-5p, hsa-miR-4722-3p, hsa-miR-606,
hsa-miR-4433a-3p, hsa-miR-4465, hsa-miR-513a-5p, hsa-miR-4784, hsa-miR-548s, hsa-let-7a-5p, hsa-miR-106a-5p, hsa-miR-410-3p, hsa-miR-5703, hsa-miR-4659b-5p, hsa-miR-5584-5p, hsa-miR-524-5p, hsa-miR-3199, hsa-miR-4738-3p, hsa-miR-495-3p, hsa-miR-3117-5p, hsa-miR-6839-5p, hsa-miR-33a-3p, hsa-miR-4695-5p, hsa-miR-20b-5p, hsa-miR-4268, hsa-miR-26a-5p, hsa-miR-1237-3p, hsa-miR-103a-2-5p, hsa-miR-455-5p,
hsa-miR-5693, hsa-miR-6847-5p
